# alcohol dehydrogenase (NADP+) activity (GO:0008106)

Organism: Homo sapiens
Source: miEAA, GO Annotations indirect mature

microRNAs (34):
hsa-miR-1244, hsa-miR-142-3p, hsa-miR-145-5p, hsa-miR-15a-5p, hsa-miR-15b-5p, hsa-miR-16-5p, hsa-miR-195-5p, hsa-miR-3123, hsa-miR-3136-5p, hsa-miR-3179, hsa-miR-325, hsa-miR-3611, hsa-miR-3919, hsa-miR-3940-3p, hsa-miR-424-5p, hsa-miR-4439, hsa-miR-452-5p, hsa-miR-4676-3p, hsa-miR-497-5p, hsa-miR-548ao-5p, hsa-miR-548ax, hsa-miR-5585-5p, hsa-miR-628-3p, hsa-miR-648, hsa-miR-6760-5p,
hsa-miR-6838-5p, hsa-miR-6864-5p, hsa-miR-6878-5p, hsa-miR-7515, hsa-miR-892c-3p, hsa-miR-9-5p, hsa-miR-922, hsa-miR-943, hsa-miR-98-5p
